Organism: Homo sapiens
Source: Harmonizome dataset DISEASES Experimental Gene-Disease Association Evidence Scores 2025
Set type: disease
Association: gene-disease associations by integrating evidence from experimental studies
Measurement: genetic association by data aggregation from genome-wide association and other genetic association studies

Genes (3):
- GRM4 (glutamate metabotropic receptor 4)
- GLDC (glycine decarboxylase)
- UHRF2 (ubiquitin like with PHD and ring finger domains 2)

Gene set: Osteosarcoma
A sarcoma originating in bone-forming cells, affecting the ends of long bones. It is the most common and most malignant of sarcomas of the bones, and occurs chiefly among 10- to 25-year-old youths. (From Stedman, 25th ed). A malignant mesenchymal tumor arising from the bone.|A usually aggressive malignant bone-forming mesenchymal tumor, predominantly affecting adolescents and young adults. It usually involves bones and less frequently extraosseous sites. It often involves the long bones (particularly distal femur, proximal tibia, and proximal humerus). Pain with or without a palpable mass is the most frequent clinical symptom. It may spread to other anatomic sites, particularly the lungs. (Experimental Factor Ontology, EFO_0000637)
